hook morphology variant
Caenorhabditis elegans, WormBase phenotype annotations

Any variation in the form or composition of the structure that lies on the ventral surface just anterior and central to the base of the spicule openings (small lump on the gubernaculum of the male tail) and contains a sensory structure called the hook sensillum, compared to control. In C. elegans the hook is necessary for proper male mating.

Identifier: WBPhenotype:0001305
Parent terms: is a male tail morphology variant

Genes whose perturbation gives this phenotype (4):
- lin-1 (ETS domain-containing protein): (allele) WB:WBVar00144296
- lin-12 (lin-12/Notch intracellular domain): (allele) WBPaper00001778
- mig-15 (Serine/threonine-protein kinase mig-15): (allele) WBPaper00006110
- qid-6: (allele) WBPaper00006110
